Set: Acetylmuramyl-Alanyl-Isoglutamine
Species: Homo sapiens
Database: Harmonizome dataset CTD Gene-Chemical Interactions
Description: Muramyl dipeptide is a peptidoglycan constituent of both Gram positive and Gram negative bacteria. It is composed of N-acetylmuramic acid linked by its lactic acid moiety to the N-terminus of the dipeptide L-alanyl-D-isoglutamine. (Chemical Entities of Biological Interest Ontology, CHEBI_59414)
Link: http://ctdbase.org/detail.go?type=chem&acc=D000119
Set type: chemical
Association: gene-chemical associations by manual literature curation
Measurement: association by literature curation

Genes (23):
TLR2, IL6, CD80, CD40, IL23A, ATF3, CD86, ELAVL1, TLR4, IL12A, IL12B, SOCS1, IL1A, MYD88, CXCL8, B2M, NFKBIA, IFNG, CD83, NOD2, TNF, RELA, IL1B
